ZNF615 (zinc finger protein 615)
Homo sapiens, ChEA3 tissue library, muscle

Content: genes co-expressed with the factor in samples of this tissue

Co-expressed genes (300):
ZNF234, ZNF808, ZNF595, ZNF721, ZNF543, CENPC, ZNF570, ZNF141, ZNF283, KANSL1L, KRIT1, CCDC66, ZNF17, ESCO1, ZNF510, TRIP11, POLK, FNIP1, ZNF100, ZNF253, ZNF708, ZNF737, RSBN1L, APC, ZNF790,
ZNF573, VPS13C, USP37, PEX13, THAP6, ICE2, BLTP1, SNX13, ZNF548, LTN1, CEP350, ZNF680, TTC21B, TOGARAM1, ZNF264, PHF3, SANBR, MLH3, ZNF440, VCPIP1, ZFX, AFG2A, ZNF791, ROCK2, ANKRD12,
ZFP30, DDX6, ZNF780B, BRWD1, PPP6R3, HOOK3, ZNF776, MIGA1, ERCC6L2, PIAS2, SP4, ZNF44, GAPVD1, DENND4C, ZNF616, PCM1, USP15, ZNF626, ELK4, ZBTB35, CEP295, ZMYM5, AKAP9, ZRANB3, ZNF43,
MCPH1, UBR1, ZNF844, NPAT, PHC3, ZNF594, XRN1, CEP44, UBE3A, ZNF557, NBEAL1, ZNF674, BCLAF3, ERBIN, PHIP, ZNF430, ZNF254, BAZ2B, ZNF148, HYCC2, ZNF555, MED13, ZNF280D, MORC3, LIN54,
ZNF484, CDKAL1, N4BP2L2, ZBTB37, CACUL1, BIRC6, CHD9, USP34, MTREX, GPALPP1, ZNF644, SENP6, MYO9A, EPC1, HECTD1, SGK3, ATAD2B, KLHL24, ICA1L, ZNF354C, ZNF549, IKZF2, DMXL1, GDAP2, GPATCH2L,
RB1CC1, FANCM, BRD10, XIAP, ZNF383, CLASP2, SLC60A2, ZNF568, PGGT1B, USP47, HIPK3, ATRX, ATF7IP, ZNF225, PLEKHM3, SHPRH, SWT1, FBXL4, TRMT10B, CREBRF, ARFGEF1, CRLF3, MAP3K2, ZNF546, SCAI,
DIAPH2, ZNF772, LNPEP, ZNF138, ZNF529, ANKAR, CPSF2, ASH1L, HCFC2, VPS13A, ZNF701, ZC3H6, ZNF639, AHCTF1, AGO3, GTPBP10, ZBTB11, ZNF136, MGA, ORC2, ATG2B, SCAF8, ZNF782, PURA, PAPOLG,
CEP85L, PIK3C3, ANGEL2, ZNF248, WDR7, KRR1, NEK4, CPLANE1, ELF2, RNF180, SEPSECS, SMAD4, SPAST, ZNF417, PTPN4, ZNF208, ZNF233, NPM1P8, PUS10, MTPAP, ZNF605, AC073333.1, RICTOR, RP11-1023L17.1, ABCC9,
ZNF638, ZNF33A, FOXN2, SCAF11, ABRAXAS1, TAF8, MBNL1, STAG1, UBN2, KLHL8, ZNF606, RALGAPA1, MTR, SECISBP2L, TOR1AIP2, CRYBG3, TPP2, RPS6KB1, TAS2R4, MYCBPAP, ZNF714, MBD5, ARIH1, DENND6A, APLF,
USP45, LRIG2, NHLRC2, CEP97, ZNF441, ZNF483, ZFP14, DZIP3, TDRD3, NOL9, DPH6, DCUN1D1, GOLGA4, RANBP2, ZNF667, ZNF805, CEP57L1, DDI2, RBM41, ZNF736, ZDBF2, HELZ, ZBTB20, LCORL, MPHOSPH9,
MKLN1, AGBL3, UBR5, RBAK, ANKRD26, MRPS30, ZNF429, TRAPPC6B, ZNF451, ZBTB3, CEP112, CARF, WAPL, ZNF569, BDP1, LONP2, ZBTB25, LNPK, ATM, CCDC186, RP5-1063M23.3, ALOX12P2, RBSN, RC3H1, DOP1A,
KRABD5, TCP11L2, ZNF774, SENP5, GPR155, SPAG9, CEP192, SPG11, OTULIN, PCMTD1, ZNF431, PCF11, GCFC2, DMD, C9orf85, FAM185A, TYW5, ZNF675, ZNF624, SLC25A16, HOGA1, ZNF891, ZNF506, HERC1, GPBP1L1
